Gene set: PIP(18:0/20:3(8Z,11Z,14Z))
Species: Homo sapiens
Database: Harmonizome dataset HMDB Metabolites of Enzymes
Link: http://www.hmdb.ca/metabolites/HMDB09955
Set type: metabolite
Association: protein-metabolite associations by manual literature curation
Measurement: association by literature curation

Genes (80):
- ATP8A1 (ATPase phospholipid transporting 8A1)
- PIGZ (phosphatidylinositol glycan anchor biosynthesis class Z (Gwada blood group))
- PLCXD2 (phosphatidylinositol specific phospholipase C X domain containing 2)
- PIGN (phosphatidylinositol glycan anchor biosynthesis class N)
- ATP10B (ATPase phospholipid transporting 10B (putative))
- ATP11B (ATPase phospholipid transporting 11B (putative))
- PIGA (phosphatidylinositol glycan anchor biosynthesis class A)
- PITPNM2 (phosphatidylinositol transfer protein membrane associated 2)
- PLCD4 (phospholipase C delta 4)
- PIK3CD (phosphatidylinositol-4,5-bisphosphate 3-kinase catalytic subunit delta)
- PIGS (phosphatidylinositol glycan anchor biosynthesis class S)
- PLCD1 (phospholipase C delta 1)
- PLCH2 (phospholipase C eta 2)
- PITPNM3 (PITPNM family member 3)
- ATP10D (ATPase phospholipid transporting 10D (putative))
- PITPNM1 (phosphatidylinositol transfer protein membrane associated 1)
- PLSCR3 (phospholipid scramblase 3)
- PLCXD3 (phosphatidylinositol specific phospholipase C X domain containing 3)
- PIGW (phosphatidylinositol glycan anchor biosynthesis class W)
- TPTE2 (transmembrane phosphoinositide 3-phosphatase and tensin homolog 2)
- PLEKHA8 (pleckstrin homology domain containing A8)
- ATP8B1 (ATPase phospholipid transporting 8B1)
- ATP9A (ATPase phospholipid transporting 9A)
- PIP4P1 (phosphatidylinositol-4,5-bisphosphate 4-phosphatase 1)
- PIGC (phosphatidylinositol glycan anchor biosynthesis class C)
- PIGX (phosphatidylinositol glycan anchor biosynthesis class X)
- PIGV (phosphatidylinositol glycan anchor biosynthesis class V)
- PIGM (phosphatidylinositol glycan anchor biosynthesis class M)
- INPPL1 (inositol polyphosphate phosphatase like 1)
- ATP10A (ATPase phospholipid transporting 10A (putative))
- PLCB3 (phospholipase C beta 3)
- PLCD3 (phospholipase C delta 3)
- PIK3CA (phosphatidylinositol-4,5-bisphosphate 3-kinase catalytic subunit alpha)
- ATP11A (ATPase phospholipid transporting 11A)
- INPP5D (inositol polyphosphate-5-phosphatase D)
- PIK3C3 (phosphatidylinositol 3-kinase catalytic subunit type 3)
- PIK3CG (phosphatidylinositol-4,5-bisphosphate 3-kinase catalytic subunit gamma)
- PITPNC1 (phosphatidylinositol transfer protein cytoplasmic 1)
- PIGO (phosphatidylinositol glycan anchor biosynthesis class O)
- PIP4P2 (phosphatidylinositol-4,5-bisphosphate 4-phosphatase 2)
- CAVIN2 (caveolae associated protein 2)
- ATP8B2 (ATPase phospholipid transporting 8B2)
- PTEN (phosphatase and tensin homolog)
- ATP11C (ATPase phospholipid transporting 11C (ATP11C blood group))
- PIGQ (phosphatidylinositol glycan anchor biosynthesis class Q)
- PIGG (phosphatidylinositol glycan anchor biosynthesis class G (EMM blood group))
- PLA1A (phospholipase A1 member A)
- PIGT (phosphatidylinositol glycan anchor biosynthesis class T)
- PLSCR5 (phospholipid scramblase family member 5)
- PIGY (phosphatidylinositol glycan anchor biosynthesis class Y)
- PLCH1 (phospholipase C eta 1)
- PLCB2 (phospholipase C beta 2)
- PLCXD1 (phosphatidylinositol specific phospholipase C X domain containing 1)
- ATP8B4 (ATPase phospholipid transporting 8B4 (putative))
- PLSCR1 (phospholipid scramblase 1)
- PLCB4 (phospholipase C beta 4)
- PISD (phosphatidylserine decarboxylase)
- PITPNA (phosphatidylinositol transfer protein alpha)
- ACAP1 (ArfGAP with coiled-coil, ankyrin repeat and PH domains 1)
- PLTP (phospholipid transfer protein)
- PLCG1 (phospholipase C gamma 1)
- ATP8A2 (ATPase phospholipid transporting 8A2)
- PIK3CB (phosphatidylinositol-4,5-bisphosphate 3-kinase catalytic subunit beta)
- PLCZ1 (phospholipase C zeta 1)
- PREX1 (phosphatidylinositol-3,4,5-trisphosphate dependent Rac exchange factor 1)
- PIGU (phosphatidylinositol glycan anchor biosynthesis class U)
- PLCB1 (phospholipase C beta 1)
- ATP8B3 (ATPase phospholipid transporting 8B3)
- PIGL (phosphatidylinositol glycan anchor biosynthesis class L)
- PLCG2 (phospholipase C gamma 2)
- PLCE1 (phospholipase C epsilon 1)
- PIGF (phosphatidylinositol glycan anchor biosynthesis class F)
- PTDSS2 (phosphatidylserine synthase 2)
- PITPNB (phosphatidylinositol transfer protein beta)
- PTDSS1 (phosphatidylserine synthase 1)
- PLSCR2 (phospholipid scramblase 2)
- PIGB (phosphatidylinositol glycan anchor biosynthesis class B)
- PLSCR4 (phospholipid scramblase 4)
- PIGH (phosphatidylinositol glycan anchor biosynthesis class H)
- ASAP1 (ArfGAP with SH3 domain, ankyrin repeat and PH domain 1)
